Set: peroxisomal part (GO:0044439)
Species: Saccharomyces cerevisiae
Database: YeastEnrichr library GO Cellular Component 2018
Set type: genes annotated to a Gene Ontology cellular component

Genes (35):
- POT1 (acetyl-CoA C-acyltransferase)
- HMG2 (hydroxymethylglutaryl-CoA reductase (NADPH) HMG2)
- ECI1 (dodecenoyl-CoA isomerase)
- MLS1 (malate synthase MLS1)
- POX1 (acyl-CoA oxidase)
- HMG1 (hydroxymethylglutaryl-CoA reductase (NADPH) HMG1)
- TES1 (palmitoyl-CoA hydrolase)
- PEX1 (AAA family ATPase peroxin 1)
- DAL7 (malate synthase DAL7)
- PEX10 (ubiquitin-protein ligase peroxin 10)
- PEX9 (Pex9p)
- LPX1 (triglyceride lipase)
- MDH3 (malate dehydrogenase MDH3)
- PCS60 (Pcs60p)
- PEX3 (Pex3p)
- PEX29 (Pex29p)
- PEX28 (Pex28p)
- PEX6 (AAA family ATPase peroxin 6)
- PEX13 (peroxin PEX13)
- INP1 (Inp1p)
- PEX11 (Pex11p)
- CTA1 (catalase A)
- PEX8 (Pex8p)
- GPX1 (glutathione peroxidase GPX1)
- PEX17 (Pex17p)
- SPS19 (2,4-dienoyl-CoA reductase (NADPH))
- PEX14 (Pex14p)
- MSP1 (protein-degrading AAA family ATPase MSP1)
- PEX2 (ubiquitin-protein ligase peroxin 2)
- DCI1 (putative dodecenoyl-CoA isomerase DCI1)
- HYR1 (peroxiredoxin HYR1)
- PEX25 (Pex25p)
- PEX19 (Pex19p)
- PEX5 (Pex5p)
- PEX27 (Pex27p)
